hereditary neuropathy with liability to pressure palsies
Caenorhabditis elegans, Alliance of Genome Resources disease annotations

A neuropathy characterized by autosomal dominant inheritance of peroneal muscle weakness, peripheral neuropathy, hyporeflexia, tomacula, segmental demyelination/remyelination, decreased motor nerve conduction that has material basis in deletion or point mutation of the PMP22 gene on chromosome 17p12.

Identifier: DOID:0060843
Synonyms: compression neuropathy; current pressure-sensitive neuropathy; familial pressure sensitive neuropathy; familial recurrent polyneuropathy; hereditary liability to pressure palsies; hereditary neuropathy with liability to pressure palsy
Parent terms: is a autosomal dominant disease; is a arthrogryposis multiplex congenita; is a motor peripheral neuropathy
Evidence codes: IEA electronic annotation

Associated genes (1):
- clc-5 (Clc-like protein 5): implicated via orthology, IEA based on Pmp22 (Mmu)
